# PMC11040904__F2

Organism: Homo sapiens
Source: Harmonizome dataset PFOCR Pathway Figure Associations 2024
Set type: pathway
Association: protein-pathway associations extracted from figures in published literature
Measurement: association by literature curation

Regulatory pathways governing PD-L1 via phosphorylation and ubiquitination (Pathway Figure Optical Character Recognition, )

Genes (19):
- APC (APC regulator of Wnt signaling pathway)
- CASP8 (caspase 8)
- CDK4 (cyclin dependent kinase 4)
- CDK6 (cyclin dependent kinase 6)
- CMTM4 (CKLF like MARVEL transmembrane domain containing 4)
- CMTM6 (CKLF like MARVEL transmembrane domain containing 6)
- EGF (epidermal growth factor)
- HUWE1 (HECT, UBA and WWE domain containing E3 ubiquitin protein ligase 1)
- IFIT1 (interferon induced protein with tetratricopeptide repeats 1)
- JAK1 (Janus kinase 1)
- LRRK2 (leucine rich repeat kinase 2)
- MIB2 (MIB E3 ubiquitin protein ligase 2)
- RNF125 (ring finger protein 125)
- SPOP (speckle type BTB/POZ protein)
- STT3A (STT3 oligosaccharyltransferase complex catalytic subunit A)
- STUB1 (STIP1 homology and U-box containing protein 1)
- TMUB1 (transmembrane and ubiquitin like domain containing 1)
- TNFAIP3 (TNF alpha induced protein 3)
- USP2 (ubiquitin specific peptidase 2)

Study: PMC11040904
Link: https://pfocr.wikipathways.org/figures/PMC11040904__F2.html
